microRNA set: mir-29
Species: Rattus norvegicus
Database: miEAA, miRBase Family precursor

microRNAs (6):
- rno-mir-29b-3
- rno-mir-29c-1
- rno-mir-29b-2
- rno-mir-29a
- rno-mir-29b-1
- rno-mir-29c-2
